Organism: Homo sapiens
Source: Alliance of Genome Resources disease annotations
Evidence codes: IAGP association of genotype and phenotype

Associated genes (1):
- ADAM3A (ADAM metallopeptidase domain 3A (pseudogene)): implicated, IAGP PMID:25491297

Disease: conjunctival squamous cell carcinoma
A conjunctival cancer characterized by abnormal growth of dysplastic squamous epithelial cells on the surface of the eye that arises from the conjunctiva that has infiltrated beyond the confines of the epithelial basement membrane.
Identifier: DOID:1748
Synonyms: conjunctival epidermoid carcinoma; invasive squamous cell carcinoma of the conjunctiva; ocular surface squamous neoplasia; squamous cell carcinoma of conjunctiva
Parent terms: is a squamous cell carcinoma; is a conjunctival cancer
